Organism: Danio rerio
Source: ZFIN single-gene phenotypes, by affected structure or process
Aspect: molecular function

Genes whose perturbation gives this phenotype (8):
- camk2a: (decreased rate) WT + MO1-camk2a ZDB-PUB-100719-59; (decreased rate) WT + MO2-camk2a ZDB-PUB-100719-59
- camk2b1: (decreased rate) WT + MO1-camk2b1 ZDB-PUB-100719-59
- camk2b2: (decreased rate) WT + MO2-camk2b2 ZDB-PUB-100719-59
- camk2g1: (decreased rate) WT + MO1-camk2g1 ZDB-PUB-100719-59
- camk2g2: (decreased rate) WT + MO1-camk2g2 ZDB-PUB-100719-59
- pkd2 (polycystic kidney disease 2): (decreased rate) WT + MO3-pkd2 ZDB-PUB-100719-59; (decreased occurrence) zf34Tg + MO3-pkd2 ZDB-PUB-110719-12; (decreased occurrence) WT + MO3-pkd2 ZDB-PUB-110719-12
- ryr3 (ryanodine receptor 3): (decreased rate) WT + MO1-ryr3 ZDB-PUB-100719-59
- tbxta (T-box transcription factor Ta): (decreased rate) WT + MO1-tbxta ZDB-PUB-100719-59

Phenotype: calcium/calmodulin-dependent protein kinase activity
Calmodulin-dependent catalysis of the reactions: ATP + a protein serine = ADP + protein serine phosphate; and ATP + a protein threonine = ADP + protein threonine phosphate. This activity require the presence of calcium-bound calmodulin.
Identifier: GO:0004683
Synonyms: Ca2+/CaM-dependent kinase activity; calcium- and calmodulin-dependent protein kinase activity; calmodulin regulated protein kinase activity; calmodulin-dependent protein kinase activity
Parent terms: is a protein serine/threonine kinase activity
